GO term: regulation of signal transduction by p53 class mediator
Species: Danio rerio
Database: Gene Ontology annotations
Description: Any process that modulates the frequency, rate or extent of signal transduction by p53 class mediator.
Identifier: GO:1901796
Parent terms: is a regulation of intracellular signal transduction
Regulates: regulates signal transduction by p53 class mediator
Child terms with annotated genes: regulation of DNA damage response, signal transduction by p53 class mediator (4); negative regulation of signal transduction by p53 class mediator (8); positive regulation of signal transduction by p53 class mediator (1); regulation of intrinsic apoptotic signaling pathway by p53 class mediator (10)
Aspect: biological process
Evidence codes: IMP mutant phenotype

Genes annotated directly (1):
- urb2 (URB2 ribosome biogenesis homolog): involved in, IMP PMID:29470984

Further genes annotated to more specific terms (15):
- nup62l (nucleoporin 62 like)
- bcl6aa (BCL6 transcription repressor aa)
- tp53 (tumor protein p53)
- topbp1 (DNA topoisomerase II binding protein 1)
- hapstr1b (HUWE1 associated protein modifying stress responses b)
- sart3 (spliceosome associated factor 3, U4/U6 recycling protein)
- smyd2a (SET and MYND domain containing 2a)
- smyd2b (SET and MYND domain containing 2b)
- eef1e1 (eukaryotic translation elongation factor 1 epsilon 1)
- vax2 (ventral anterior homeobox 2)
- bcor (BCL6 corepressor)
- yju2 (YJU2 splicing factor homolog)
- rnf2 (ring finger protein 2)
- mdm2 (MDM2 proto-oncogene)
- vax1 (ventral anterior homeobox 1)
